Gene set: cellular response to amino acid starvation (GO:0034198)
Species: Drosophila melanogaster
Database: FlyEnrichr library GO Biological Process GeneRIF Predicted zscore
Set type: genes predicted for the term from their co-expression with genes already linked to it

Genes (40):
- Sec15 (Secretory 15)
- mei-41 (meiotic 41)
- AP-2alpha (Adaptor Protein complex 2, alpha subunit)
- Pld (Phospholipase D)
- hop (hopscotch)
- Hira (hira)
- bin3 (bicoid-interacting protein 3)
- Girdin (girdin)
- POSH (Plenty of SH3s)
- NSD (Nuclear receptor binding SET domain protein)
- woc (without children)
- wge (winged eye)
- rno (rhinoceros)
- cnk (connector enhancer of ksr)
- RhoGEF2 (Rho guanine nucleotide exchange factor 2)
- sktl (skittles)
- Nup358 (Nucleoporin 358kD)
- l(2)gd1 (lethal (2) giant discs 1)
- Gyc76C (Guanylyl cyclase at 76C)
- Dcr-1 (Dicer-1)
- mon2 (monensin sensitivity 2)
- pds5 (precocious dissociation of sisters 5)
- Ranbp21 (Ranbp21)
- mld (molting defective)
- H (Hairless)
- mus101 (mutagen-sensitive 101)
- srl (spargel)
- Chd1 (Chromodomain-helicase-DNA-binding protein 1)
- east (enhanced adult sensory threshold)
- Nup153 (Nucleoporin 153kD)
- rictor (rapamycin-insensitive companion of Tor)
- egl (egalitarian)
- Polr2A (RNA polymerase II subunit A)
- dom (domino)
- Brca2 (BRCA2, DNA repair associated)
- Scm (Sex comb on midleg)
- raptor (raptor)
- trr (trithorax-related)
- Tlk (Tousled-like kinase)
- msl-1 (male-specific lethal 1)
